Gene set: vapb
Species: Homo sapiens
Database: Harmonizome dataset GeneRIF Biological Term Annotations
Description: VAMP (vesicle-associated membrane protein)-associated protein B and C. The protein encoded by this gene is a type IV membrane protein found in plasma and intracellular vesicle membranes. The encoded protein is found as a homodimer and as a heterodimer with VAPA. This protein also can interact with VAMP1 and VAMP2 and may be involved in vesicle trafficking. [provided by RefSeq, Jul 2008] (NCBI Entrez Gene Database, 9217)
Set type: biological term
Association: gene-biological term associations from literature-supported statements describing functions of genes
Measurement: association by literature curation

Genes (9):
- VAPB (VAMP associated protein B and C)
- ANG (angiogenin)
- VAPA (VAMP associated protein A)
- TARDBP (TAR DNA binding protein)
- FAF1 (Fas associated factor 1)
- SOD1 (superoxide dismutase 1)
- VCP (valosin containing protein)
- GET3 (guided entry of tail-anchored proteins factor 3, ATPase)
- FUS (FUS DNA/RNA binding protein)
